Organism: Arabidopsis thaliana
Source: Gene Ontology annotations
Aspect: molecular function
Evidence codes: IDA direct assay; IMP mutant phenotype

Genes annotated directly (2):
- IP5PI (inositol polyphosphate 5-phosphatase I): enables, IDA PMID:11402208
- CVP2 (DNAse I-like superfamily protein): enables, IMP PMID:15100402

Further genes annotated to more specific terms (12):
AT2G01900 IP5PII 5PTase12 AT1G71710 5PTASE13 AT5G04980 5PTase14 AT2G37440 BST1 CVL1 FRA3 AT3G63240

GO term: inositol trisphosphate phosphatase activity
Catalysis of the reaction: myo-inositol trisphosphate + H2O = myo-inositol bisphosphate + phosphate.
Identifier: GO:0046030
Synonyms: IP(3) phosphatase activity; IP3 phosphatase activity
Parent terms: is a inositol phosphate phosphatase activity
Child terms with annotated genes: inositol-polyphosphate 5-phosphatase activity (14)
